# positive regulation of ruffle assembly (GO:1900029)

Organism: Homo sapiens
Source: miEAA, GO Annotations indirect mature

microRNAs (255):
hsa-miR-4524a-3p, hsa-miR-92b-3p, hsa-miR-103a-3p, hsa-miR-181a-5p, hsa-miR-3914, hsa-miR-589-3p, hsa-miR-6746-3p, hsa-miR-6859-5p, hsa-miR-3916, hsa-miR-30b-5p, hsa-miR-7704, hsa-miR-93-3p, hsa-miR-320b, hsa-miR-4463, hsa-miR-543, hsa-let-7b-5p, hsa-miR-4747-5p, hsa-miR-2861, hsa-miR-6890-5p, hsa-miR-520g-3p, hsa-miR-6075, hsa-miR-4292, hsa-miR-4665-5p, hsa-miR-6782-5p, hsa-miR-519d-3p,
hsa-miR-192-5p, hsa-miR-6747-5p, hsa-miR-129-5p, hsa-miR-7162-3p, hsa-miR-3660, hsa-miR-4650-3p, hsa-miR-5087, hsa-miR-4447, hsa-miR-331-3p, hsa-miR-4451, hsa-miR-302d-3p, hsa-miR-1537-3p, hsa-miR-520h, hsa-miR-5004-5p, hsa-miR-3529-5p, hsa-miR-302e, hsa-miR-34a-5p, hsa-miR-3180-5p, hsa-miR-1205, hsa-miR-6722-5p, hsa-miR-4505, hsa-miR-142-3p, hsa-miR-892c-5p, hsa-miR-7155-3p, hsa-miR-485-5p,
hsa-miR-4512, hsa-miR-520d-3p, hsa-miR-541-3p, hsa-miR-106b-5p, hsa-miR-6847-5p, hsa-miR-145-5p, hsa-miR-143-3p, hsa-miR-1251-3p, hsa-miR-3150b-3p, hsa-miR-4645-3p, hsa-miR-939-5p, hsa-miR-4262, hsa-miR-6131, hsa-miR-3942-5p, hsa-miR-625-5p, hsa-miR-7111-5p, hsa-miR-665, hsa-miR-139-5p, hsa-miR-585-3p, hsa-miR-4271, hsa-miR-6812-5p, hsa-miR-634, hsa-miR-3150a-3p, hsa-miR-107, hsa-miR-181c-5p,
hsa-miR-5685, hsa-miR-941, hsa-miR-93-5p, hsa-miR-3197, hsa-miR-5787, hsa-miR-3936, hsa-miR-521, hsa-miR-1303, hsa-miR-455-3p, hsa-miR-6763-5p, hsa-miR-379-5p, hsa-miR-766-5p, hsa-miR-4487, hsa-miR-183-5p, hsa-miR-92a-2-5p, hsa-let-7a-5p, hsa-miR-6825-5p, hsa-miR-320d, hsa-miR-3158-3p, hsa-miR-151b, hsa-miR-5681a, hsa-miR-654-5p, hsa-miR-3163, hsa-miR-373-3p, hsa-miR-6134,
hsa-miR-4467, hsa-miR-583, hsa-miR-5010-5p, hsa-miR-545-3p, hsa-miR-372-3p, hsa-miR-302a-3p, hsa-miR-520a-3p, hsa-miR-30a-5p, hsa-miR-92a-3p, hsa-miR-765, hsa-miR-3909, hsa-miR-203a-5p, hsa-miR-4446-3p, hsa-miR-3928-3p, hsa-miR-1238-3p, hsa-miR-342-5p, hsa-miR-1276, hsa-miR-8082, hsa-miR-30e-5p, hsa-miR-31-3p, hsa-miR-4429, hsa-miR-6791-5p, hsa-miR-6779-3p, hsa-miR-527, hsa-miR-4721,
hsa-miR-151a-5p, hsa-miR-99b-3p, hsa-miR-7155-5p, hsa-miR-4525, hsa-miR-512-3p, hsa-miR-106b-3p, hsa-miR-6766-5p, hsa-miR-526b-3p, hsa-miR-4651, hsa-miR-1184, hsa-miR-30c-5p, hsa-miR-6742-5p, hsa-miR-3125, hsa-miR-29b-1-5p, hsa-miR-224-3p, hsa-miR-20a-5p, hsa-miR-4690-3p, hsa-miR-6770-3p, hsa-miR-3175, hsa-miR-4534, hsa-miR-193b-3p, hsa-miR-606, hsa-miR-4641, hsa-miR-6791-3p, hsa-miR-181b-5p,
hsa-miR-491-5p, hsa-miR-4655-5p, hsa-miR-6738-3p, hsa-miR-1908-3p, hsa-miR-663a, hsa-miR-3675-5p, hsa-miR-518a-5p, hsa-miR-7515, hsa-miR-6829-3p, hsa-miR-4632-3p, hsa-miR-215-5p, hsa-miR-520e-3p, hsa-miR-6864-5p, hsa-miR-4784, hsa-miR-6870-5p, hsa-miR-885-3p, hsa-miR-1910-5p, hsa-miR-3151-5p, hsa-miR-628-5p, hsa-miR-1268b, hsa-miR-3158-5p, hsa-miR-1343-5p, hsa-miR-6786-5p, hsa-miR-520c-3p, hsa-miR-17-3p,
hsa-miR-4723-5p, hsa-miR-133a-5p, hsa-miR-19a-3p, hsa-miR-324-5p, hsa-miR-1271-5p, hsa-miR-4786-5p, hsa-miR-608, hsa-miR-4705, hsa-miR-20b-5p, hsa-miR-320c, hsa-miR-6796-5p, hsa-miR-6881-5p, hsa-miR-7106-5p, hsa-miR-4664-5p, hsa-miR-330-5p, hsa-miR-1203, hsa-miR-182-5p, hsa-miR-125a-5p, hsa-miR-4472, hsa-miR-6884-5p, hsa-miR-5088-5p, hsa-miR-7150, hsa-miR-130b-3p, hsa-miR-6780b-5p, hsa-miR-522-3p,
hsa-miR-593-5p, hsa-miR-302c-3p, hsa-miR-4437, hsa-miR-5197-5p, hsa-miR-1197, hsa-miR-19b-3p, hsa-miR-520b-3p, hsa-miR-6818-5p, hsa-miR-5010-3p, hsa-miR-6737-5p, hsa-miR-3136-3p, hsa-miR-26b-5p, hsa-miR-6765-5p, hsa-miR-138-5p, hsa-miR-5195-3p, hsa-miR-552-5p, hsa-miR-6756-5p, hsa-miR-181d-5p, hsa-miR-3179, hsa-miR-615-3p, hsa-miR-361-3p, hsa-miR-223-5p, hsa-miR-670-3p, hsa-miR-1268a, hsa-miR-5698,
hsa-miR-4768-3p, hsa-miR-4779, hsa-miR-4311, hsa-miR-6867-5p, hsa-miR-4526, hsa-miR-4649-3p, hsa-miR-1199-3p, hsa-miR-6090, hsa-miR-766-3p, hsa-miR-222-3p, hsa-miR-6832-5p, hsa-miR-320a-3p, hsa-miR-4725-3p, hsa-miR-30d-5p, hsa-miR-147a, hsa-miR-134-3p, hsa-miR-874-5p, hsa-miR-423-5p, hsa-miR-3662, hsa-miR-544a, hsa-miR-96-5p, hsa-miR-6819-5p, hsa-miR-1275, hsa-miR-17-5p, hsa-miR-302b-3p,
hsa-miR-106a-5p, hsa-miR-5196-5p, hsa-miR-4703-5p, hsa-miR-3973, hsa-miR-29b-2-5p
